TORC1 signaling
Xenopus laevis, Gene Ontology annotations

A series of intracellular molecular signals mediated by TORC1; TOR (target of rapamycin) in complex with at least Raptor (regulatory-associated protein of TOR), or orthologs of, and other signaling components.

Identifier: GO:0038202
Synonyms: TORC1 signal transduction
Parent terms: is a TOR signaling
Aspect: biological process
Evidence codes: IEA electronic annotation

Genes annotated directly (1):
- rptor.L (regulatory associated protein of MTOR, complex 1 L homeolog): acts upstream of or within, IEA
